Set: MCM4
Species: Homo sapiens
Database: Harmonizome dataset MSigDB Cancer Gene Co-expression Modules
Description: minichromosome maintenance complex component 4. The protein encoded by this gene is one of the highly conserved mini-chromosome maintenance proteins (MCM) that are essential for the initiation of eukaryotic genome replication. The hexameric protein complex formed by MCM proteins is a key component of the pre-replication complex (pre_RC) and may be involved in the formation of replication forks and in the recruitment of other DNA replication related proteins. The MCM complex consisting of this protein and MCM2, 6 and 7 proteins possesses DNA helicase activity, and may act as a DNA unwinding enzyme. The phosphorylation of this protein by CDC2 kinase reduces the DNA helicase activity and chromatin binding of the MCM complex. This gene is mapped to a region on the chromosome 8 head-to-head next to the PRKDC/DNA-PK, a DNA-activated protein kinase involved in the repair of DNA double-strand breaks. Alternatively spliced transcript variants encoding the same protein have been reported. [provided by RefSeq, Jul 2008] (NCBI Entrez Gene Database, 4173)
Link: http://www.broadinstitute.org/gsea/msigdb/cards/GNF2_MCM4
Set type: co-expressed gene
Association: gene-gene associations by co-expression of genes across collections of microarray samples
Measurement: gene expression by microarray or RNA-seq

Genes (53):
GINS2, MELK, CDC20, TOP2A, ESPL1, PCNA, SMC4, ASPM, PAICS, CCNA2, ZWINT, KIF11, CKS2, AURKA, CENPM, BUB1B, RFC3, MCM2, UBE2C, LMNB1, MCM5, HELLS, FANCI, MCM6, MAD2L1,
NASP, HMMR, MCM4, CCNB2, ASF1B, RRM2, GMNN, NDC80, CDCA8, GINS1, FOXM1, KIF14, MCM7, BUB1, PA2G4, RFC4, AURKB, FEN1, TTK, PCLAF, POLD1, MCM3, RRM1, TCP1, RAD51AP1,
TYMS, RACGAP1, KIF18B
